Organism: Homo sapiens
Source: Enrichr library BioPlex 2017
Set type: proteins that physically interact with the named protein or belong to its complex
Resource: http://bioplex.hms.harvard.edu/

Genes (10):
MRPL10 MRPL37 MRPL39 MRPL4 MRPL41 MRPL42 MRPL47 MRPL50 MRPS30 RPS8

Set: MRPL11
